RT112
Homo sapiens, Harmonizome dataset Achilles Cell Line Gene Essentiality Profiles

Human urinary bladder transitional cell carcinoma established from the transitional cell carcinoma histological grade G2 excised from a female patient with untreated primary urinary bladder carcinoma in 1973. (BRENDA Tissue and Enzyme Source Ontology, BTO_0003724)

Set type: cell line
Association: gene-cell line associations by sensitivity of cell line to gene knockdown
Measurement: relative cell proliferation

Increased fitness (159):
KCNE4, PRKN, GRM5, MAST4, IGFBP1, HOXC11, CELA2A, ATP2B1, EN2, RXRB, ZNF174, DPYS, APOBEC3G, ZNF267, ZNF787, DCHS2, PPP4C, ARHGEF2, KRT23, FBXO34, CACNB4, BAG1, CSNK2B, HOXD11, SLC35B4,
RAD23A, TWIST2, MYBPH, M6PR, OR2L3, SRRM2, GDF2, FAM131B, ZFYVE16, BEGAIN, ABCD2, PRMT6, LIPM, TRIP12, ADAM12, PRCP, PARP1, SOX18, IFNA6, HSPA2, IL17RB, PHF23, CAPS2, RPRD1A, STK32C,
MS4A6E, GNAL, CSF1, WIF1, ALDH9A1, NME1-NME2, SMPD3, COTL1, TNFRSF13C, SLCO1B7, ACAA1, ALDH1A1, GCNT2, KAT7, SNTB2, ING2, CXCL16, MOB3A, ASMTL, GUCY1B2, MST1R, CAPN7, ATF7IP2, CNNM1, E2F1,
ERBB3, MTA1, GPR107, DRD3, DLAT, YBX1, SRY, HS3ST3B1, KIT, KIF1B, CNGA2, HNRNPH3, IL1B, OPN5, HASPIN, SLC15A4, FBLN1, HLA-DRB1, ELMO2, PTPN6, PTGES3, KCNA6, ACKR5, TESK2, ACAT1,
SIRPA, NR1I2, FGF21, NQO1, MED13L, CASP8, FXYD2, INPP5A, SIN3B, CP, HSD11B1L, ARHGAP20, OLFML2B, FFAR2, PAPPA, DIDO1, RCN1, CTPS2, RBM47, CYP2R1, PRSS33, CDKN1C, U2SURP, ZNF780B, SHOX2,
TFAP2E, NDUFB6, ASPH, CUL3, PRDX1, PSAT1, ICMT, RAD17, IDH3G, SAR1B, POLR3B, C1QA, DNM2, FUS, GALNTL5, HDAC8, CHEK1, HLA-DRB6, TMOD4, SFN, IFT54, WNT5A, IL1RN, TUSC2, LAPTM4A,
CHST14, MSRA, HLA-DRB3, SLC6A18, DTX2, SLC27A5, FOSB, CNOT7, SLCO2A1

Decreased fitness (158):
THOC7, DLD, SPATS2L, SLC29A3, HOMER2, PLXND1, ARPC1A, RHOJ, SYNPR, EIF4E, BLOC1S1, BCAP29, DHX16, LGI1, CRCP, NFATC3, GPR151, TRPV5, PDP1, ZNF681, ZNF619, ALAS1, POLR2B, UBE2J1, SNRPA1,
PCDH17, FOXM1, PSMB6, HNF1A, GPR132, FADS6, CSF2, CALM2, SNRNP27, ACOT2, PHKA1, TYROBP, MYNN, ADNP, ZNF788P, RAB34, GOT2, MAD2L1, CNKSR2, EDF1, SLC16A4, ALDH7A1, JMJD7-PLA2G4B, ZNF140, ADGRE2,
ADAR, ZNF248, GLT8D1, ADRA2A, KIF1C, DCX, PRDM7, JUNB, SLC23A1, ILF3, MC4R, ITGB1, RHBDD2, SPTBN4, FANCD2, CASP6, PRODH, GJC1, SLC12A3, PSMD8, MED1, ARSB, CTSC, ABR, OR2G2,
TAF1B, S1PR3, EHHADH, TAS2R31, IFNAR1, MRC2, CHERP, ZNF430, ERBIN, CNGA1, GALNT3, CD8B, C19orf48P, EIF4B, HOXB4, ASAH2, ZNF611, BLOC1S1-RDH5, SLC35E1, SNX29, CYP2A13, ADA2, PTAFR, TNFAIP8L2-SCNM1, PLA2G4B,
KDM3B, TLR6, AGPAT5, CAMK1G, ZNF702P, DDX60, SOS2, ANXA7, SLC39A12, PLIN3, KDM2A, LOC100506859, P2RX2, PPARD, ARG2, SNRPB2, STON1-GTF2A1L, PPT2-EGFL8, AGAP2, SLC28A1, NMNAT1, ANK2, SPRYD7, TSTD2, ADIPOR2,
BTG2, DPP4, USP5, VPS26A, HUNK, THBS3, PDE7A, REPIN1, PDE6A, SIX6, ARF4, CISH, SF3B3, OR2T4, PRSS36, RNF141, MON1B, ACVR2B, DHX30, SERHL, CUL5, MEX3C, NUCKS1, COPE, HSD17B14,
ACOT4, CST2, OR52W1, CRLF3, RHBDL1, CNBP, CALCR, SMC1A
